# LARP1B

Organism: Homo sapiens
Source: miEAA, NPInter precursor

microRNAs (2):
hsa-mir-107, hsa-mir-6838
